Transcription factor: Zfp607a (zinc finger protein 607A)
Species: Mus musculus
Database: DoRothEA, low-confidence levels D and E
Confidence scale: A (highest, curated) to E (lowest, predicted from motifs or co-expression)

Confidence E, positive mode of regulation (188):
Smarcad1, Krit1, Mlh3, Bbs10, Bicral, Zfp260, Nme6, Osgepl1, Krcc1, Togaram1, Alg10, Zfp174, Fastkd3, Rnf170, Scai, Efcab7, Zfp708, Nsun3, Rsph3b, Exoc1, Zbtb14, Rad17, Zfp58, Fbxo22, Zfp445,
Trip11, Pigm, Zfp322a, Sike1, Rfx7, Hif1an, Tefm, Cd47, Zkscan7, Zfp273, Zfy1, Zfp112, Tmem260, Rbm4b, Cep97, Zfp874a, Gtf2a1, Atosa, Phf6, Rbm48, Hfe, Ice2, Ift80, Snrnp48, Gin1,
Pank2, Slfn1, Dcaf17, Zfp87, Mtrf1, Atm, Rest, Jrk, Fancl, Zfp874b, Bkgd, Trim2, Rsph3a, Zscan26, Eri2, Slc35b3, Slc25a40, Hycc2, Klhl28, Fignl1, Cmtr2, Slf2, Ap5m1, Med23, Zfp518a,
Casp8ap2, Csrnp1, Ints2, Bhlhb9, Tmem68, Ppip5k2, Stam2, Eed, Dffb, Scyl3, Skp2, Aasdh, Pign, Atg4c, Sass6, Tasor, Slfn4, Ttc5, Zfp605, Klhdc10, Cpox, Rchy1, Saxo6, Zbtb3, Cdk13,
Zfp354c, Slc35e2, Spast, Rsl1, Ptcd2, Jrkl, Wdr5b, Slfn2, Slx4ip, Rgs17, Kbtbd6, Mtnap1, Atf7ip, Slfn3, Nfxl1, Usp33, Edrf1, Zkscan3, Gabpa, Adnp, Zfp661, Zkscan4, Orc4, Mitd1, Zbtb41,
Zfp456, Zfp397, Tgds, Zfp30, Zfp62, Zfp85, Aste1, Zfp623, Zfp14, Pkn2, Zbtb37, Rpap2, Fpgt, Cdc40, Kbtbd7, Ncoa2, Fam149b, Ercc6, Epg5, Prr14l, Trmt13, Slc38a9, Spin4, Zfp72, Klhl12,
Cept1, Elmod2, Creb1, Gopc, Zfp182, Zfp429, Akap11, Wdsub1, Vps50, Zmym1, Zfp872, Pus7l, Tia1, Polh, Trmt10b, Btrc, Etfbkmt, Klhl9, Dclre1c, Zfp691, Zfp493, Haus3, 0610030E20Rik, C2cd5, Zfp455,
Rnasel, 4930503L19Rik, Ttc9c, Fut10, Pigv, Trmt1l, Zfy2, Zfp3, Cbr4, Wdr11, Tceanc2, Ptpn4, Cggbp1
